mitotic checkpoint complex
Homo sapiens, Harmonizome dataset COMPARTMENTS Text-mining Protein Localization Evidence Scores

A multiprotein complex that functions as a mitotic checkpoint inhibitor of the anaphase-promoting complex/cyclosome (APC/C). In budding yeast this complex consists of Mad2p, Mad3p, Bub3p and Cdc20p, and in mammalian cells it consists of MAD2, BUBR1, BUB3, and CDC20. (Gene Ontology, GO_0033597)

Set type: cellular component
Association: protein-cellular component associations from automated text-mining of biomedical literature
Measurement: association by text-mining

Genes (69):
- MCCC1 (methylcrotonyl-CoA carboxylase subunit 1)
- BUB3 (BUB3 mitotic checkpoint protein)
- BUB1B (BUB1 mitotic checkpoint serine/threonine kinase B)
- CDC20 (cell division cycle 20)
- DARS1 (aspartyl-tRNA synthetase 1)
- CR1 (complement C3b/C4b receptor 1 (Knops blood group))
- DCC (DCC netrin 1 receptor)
- USE1 (unconventional SNARE in the ER 1)
- ARMCX1 (armadillo repeat containing X-linked 1)
- PTTG1 (PTTG1 regulator of sister chromatid separation, securin)
- MAD2L1BP (MAD2L1 binding protein)
- TRIP13 (thyroid hormone receptor interactor 13)
- SYDE1 (synapse defective Rho GTPase activating protein 1)
- DARS2 (aspartyl-tRNA synthetase 2, mitochondrial)
- ANAPC16 (anaphase promoting complex subunit 16)
- GNAL (G protein subunit alpha L)
- FAT3 (FAT atypical cadherin 3)
- MMP10 (matrix metallopeptidase 10)
- MCC (MCC regulator of Wnt signaling pathway)
- IARS2 (isoleucyl-tRNA synthetase 2, mitochondrial)
- HELB (DNA helicase B)
- THOP1 (thimet oligopeptidase 1)
- AGTRAP (angiotensin II receptor associated protein)
- CMA1 (chymase 1)
- REN (renin)
- PRKN (parkin RBR E3 ubiquitin protein ligase)
- WNT5B (Wnt family member 5B)
- ANAPC4 (anaphase promoting complex subunit 4)
- CELA3B (chymotrypsin like elastase 3B)
- SHF (Src homology 2 domain containing F)
- SEMA7A (semaphorin 7A (JohnMiltonHagen blood group))
- AURKB (aurora kinase B)
- KIF18A (kinesin family member 18A)
- SARS1 (seryl-tRNA synthetase 1)
- MRPL13 (mitochondrial ribosomal protein L13)
- RGS3 (regulator of G protein signaling 3)
- RPL12 (ribosomal protein L12)
- AGTR1 (angiotensin II receptor type 1)
- NPPA (natriuretic peptide A)
- BCAM (basal cell adhesion molecule (Lutheran blood group))
- SERPINB3 (serpin family B member 3)
- CENPE (centromere protein E)
- FLAD1 (flavin adenine dinucleotide synthetase 1)
- HJV (hemojuvelin BMP co-receptor)
- BUB1 (BUB1 mitotic checkpoint serine/threonine kinase)
- MLYCD (malonyl-CoA decarboxylase)
- CAMK2A (calcium/calmodulin dependent protein kinase II alpha)
- CDKN2B (cyclin dependent kinase inhibitor 2B)
- VANGL2 (VANGL planar cell polarity protein 2)
- CTNNA1 (catenin alpha 1)
- LAP3 (leucine aminopeptidase 3)
- PGC (progastricsin)
- AARS1 (alanyl-tRNA synthetase 1)
- PCSK7 (proprotein convertase subtilisin/kexin type 7)
- HEY1 (hes related family bHLH transcription factor with YRPW motif 1)
- UBA1 (ubiquitin like modifier activating enzyme 1)
- KNL1 (kinetochore scaffold 1)
- ANOS1 (anosmin 1)
- INS (insulin)
- NDC80 (NDC80 kinetochore complex component)
- STC1 (stanniocalcin 1)
- MDC1 (mediator of DNA damage checkpoint 1)
- RGS4 (regulator of G protein signaling 4)
- TP53 (tumor protein p53)
- NTS (neurotensin)
- MMP11 (matrix metallopeptidase 11)
- ACE (angiotensin I converting enzyme)
- KIF5B (kinesin family member 5B)
- AREG (amphiregulin)
